Disease: hypertrophic cardiomyopathy 10
Species: Mus musculus
Database: Alliance of Genome Resources disease annotations
Description: A familial hypertrophic cardiomyopathy that has material basis in mutation in the MYL2 gene.
Identifier: DOID:0110316
Synonyms: Cardiomyopathy, Hypertrophic, Mid-Left Ventricular Chamber Type, 2; CMH10; familial hypertrophic cardiomyopathy 10; FAMILIAL ISOLATED RESTRICTIVE CARDIOMYOPATHY
Parent terms: is a familial hypertrophic cardiomyopathy
Evidence codes: IEA electronic annotation

Associated genes (4):
- Mylpf (myosin light chain, phosphorylatable, fast skeletal muscle): implicated via orthology, IEA based on Mlc2 (Dme)
- Myl2 (myosin, light polypeptide 2, regulatory, cardiac, slow): implicated via orthology, IEA based on MYL2 (Hsa), Mlc2 (Dme)
- Myl10 (myosin, light chain 10, regulatory): implicated via orthology, IEA based on Mlc2 (Dme)
- Myl7 (myosin, light polypeptide 7, regulatory): implicated via orthology, IEA based on Mlc2 (Dme)
